Phenotype: Hyponatremia
Species: Homo sapiens
Database: Human Phenotype Ontology gene annotations
Description: The concentration of sodium in the blood circulation is below the lower limit of normal.
Identifier: HP:0002902
Synonyms: Decreased sodium(1+) concentration; Decreased sodium(1+) level; Decreased sodium(1+) level in blood; Low blood sodium levels; Reduced sodium(1+) concentration; Reduced sodium(1+) level
Parent terms: is a Abnormal circulating sodium concentration

Genes with this phenotype in their diseases (62):
- DZIP1L (DAZ interacting zinc finger protein 1 like): Autosomal recessive polycystic kidney disease (ORPHA:731, frequent)
- OCRL (OCRL inositol polyphosphate-5-phosphatase): Oculocerebrorenal syndrome of Lowe (ORPHA:534, very frequent)
- NR3C2 (nuclear receptor subfamily 3 group C member 2): autosomal dominant pseudohypoaldosteronism type 1 (OMIM:177735, 3/5)
- HSD3B2 (hydroxy-delta-5-steroid dehydrogenase, 3 beta- and steroid delta-isomerase 2): Congenital adrenal hyperplasia due to 3-beta-hydroxysteroid dehydrogenase deficiency (ORPHA:90791, frequent); congenital adrenal hyperplasia due to 3-beta-hydroxysteroid dehydrogenase deficiency (OMIM:201810, 3/4)
- SCN4A (sodium voltage-gated channel alpha subunit 4): Hyperkalemic periodic paralysis (ORPHA:682, occasional)
- CYP11A1 (cytochrome P450 family 11 subfamily A member 1): 46,XY difference of sex development-adrenal insufficiency due to CYP11A1 deficiency (ORPHA:168558, very frequent); Inherited isolated adrenal insufficiency due to partial CYP11A1 deficiency (ORPHA:289548, very frequent)
- MRAP (melanocortin 2 receptor accessory protein): Familial glucocorticoid deficiency (ORPHA:361, frequent)
- TSFM (Ts translation elongation factor, mitochondrial): fatal mitochondrial disease due to combined oxidative phosphorylation defect type 3 (OMIM:610505, 1/2)
- NR0B1 (nuclear receptor subfamily 0 group B member 1): X-linked adrenal hypoplasia congenita (OMIM:300200); X-linked adrenal hypoplasia congenita (ORPHA:95702, frequent)
- PLVAP (plasmalemma vesicle associated protein): diarrhea 10, protein-losing enteropathy type (OMIM:618183, 1/1)
- TICAM1 (TIR domain containing adaptor molecule 1): Herpes simplex virus encephalitis (ORPHA:1930, frequent)
- SLC26A3 (solute carrier family 26 member 3): congenital secretory chloride diarrhea 1 (OMIM:214700)
- TLR3 (toll like receptor 3): Herpes simplex virus encephalitis (ORPHA:1930, frequent)
- PPOX (protoporphyrinogen oxidase): Variegate porphyria (ORPHA:79473, occasional)
- SCNN1G (sodium channel epithelial 1 subunit gamma): Generalized pseudohypoaldosteronism type 1 (ORPHA:171876, very frequent); PSEUDOHYPOALDOSTERONISM, TYPE IB3, AUTOSOMAL RECESSIVE (OMIM:620126, 1/1)
- SARS2 (seryl-tRNA synthetase 2, mitochondrial): hyperuricemia-pulmonary hypertension-renal failure-alkalosis syndrome (OMIM:613845, 3/3)
- AVPR2 (arginine vasopressin receptor 2): nephrogenic syndrome of inappropriate antidiuresis (OMIM:300539, 2/2)
- UNC93B1 (unc-93B1 regulator of TLR signaling): Herpes simplex virus encephalitis (ORPHA:1930, frequent)
- CLCNKB (chloride voltage-gated channel Kb): Bartter syndrome type 4 (ORPHA:89938, frequent); Bartter disease type 4B (OMIM:613090)
- TDP2 (tyrosyl-DNA phosphodiesterase 2): spinocerebellar ataxia, autosomal recessive 23 (OMIM:616949)
- CD4 (CD4 molecule): Whipple disease (ORPHA:3452, occasional)
- TXNRD2 (thioredoxin reductase 2): Familial glucocorticoid deficiency (ORPHA:361, frequent)
- AP1S3 (adaptor related protein complex 1 subunit sigma 3): Generalized pustular psoriasis (ORPHA:247353, occasional)
- GEMIN4 (gem nuclear organelle associated protein 4): neurodevelopmental disorder with microcephaly, cataracts, and renal abnormalities (OMIM:617913, 1/3)
- SCNN1B (sodium channel epithelial 1 subunit beta): Generalized pseudohypoaldosteronism type 1 (ORPHA:171876, very frequent); pseudohypoaldosteronism, type IB2, autosomal recessive (OMIM:620125)
- EIF2AK3 (eukaryotic translation initiation factor 2 alpha kinase 3): Wolcott-Rallison syndrome (ORPHA:1667, very rare)
- STAR (steroidogenic acute regulatory protein): Familial glucocorticoid deficiency (ORPHA:361, frequent)
- ELP1 (elongator acetyltransferase complex subunit 1): Familial dysautonomia (ORPHA:1764, occasional)
- ALG8 (ALG8 alpha-1,3-glucosyltransferase): ALG8-CDG (ORPHA:79325, frequent)
- PRF1 (perforin 1): familial hemophagocytic lymphohistiocytosis 2 (OMIM:603553)
- MAGED2 (MAGE family member D2): Bartter disease type 5 (OMIM:300971)
- PKHD1 (PKHD1 ciliary IPT domain containing fibrocystin/polyductin): Autosomal recessive polycystic kidney disease (ORPHA:731, frequent)
- TRAF3 (TNF receptor associated factor 3): Herpes simplex virus encephalitis (ORPHA:1930, frequent)
- PAX2 (paired box 2): Renal hypoplasia, bilateral (ORPHA:97362, occasional)
- ATIC (5-aminoimidazole-4-carboxamide ribonucleotide formyltransferase/IMP cyclohydrolase): AICA-ribosiduria (OMIM:608688, 1/1)
- NUP214 (nucleoporin 214): encephalopathy, acute, infection-induced, susceptibility to, 9 (OMIM:618426, 3/3)
- POR (cytochrome p450 oxidoreductase): Antley-Bixler syndrome with genital anomalies and disordered steroidogenesis (OMIM:201750, 1/3)
- NFKB2 (nuclear factor kappa B subunit 2): Deficiency in anterior pituitary function-variable immunodeficiency syndrome (ORPHA:293978, very frequent)
- ATP6V1B1 (ATPase H+ transporting V1 subunit B1): renal tubular acidosis, distal, 2, with progressive sensorineural hearing loss (OMIM:267300, 1/7)
- SCNN1A (sodium channel epithelial 1 subunit alpha): Generalized pseudohypoaldosteronism type 1 (ORPHA:171876, very frequent); pseudohypoaldosteronism, type IB1, autosomal recessive (OMIM:264350, 10/10)
- MC2R (melanocortin 2 receptor): Familial glucocorticoid deficiency (ORPHA:361, frequent)
- CPOX (coproporphyrinogen oxidase): Hereditary coproporphyria (ORPHA:79273, occasional)
- CTNS (cystinosin, lysosomal cystine transporter): nephropathic cystinosis (OMIM:219800, 2/2); Juvenile nephropathic cystinosis (ORPHA:411634, occasional)
- IRF4 (interferon regulatory factor 4): Whipple disease (ORPHA:3452, occasional)
- NDUFB8 (NADH:ubiquinone oxidoreductase subunit B8): mitochondrial complex I deficiency, nuclear type 32 (OMIM:618252, 1/2)
- ALG12 (ALG12 alpha-1,6-mannosyltransferase): ALG12-CDG (ORPHA:79324, very rare)
- LYST (lysosomal trafficking regulator): Chédiak-Higashi syndrome (ORPHA:167, occasional)
- SETD2 (SET domain containing 2, histone lysine methyltransferase): Rabin-Pappas syndrome (OMIM:620155, 8/12)
- FOCAD (focadhesin): liver disease, severe congenital (OMIM:619991, 1/14)
- CA12 (carbonic anhydrase 12): isolated hyperchlorhidrosis (OMIM:143860)
- SAMD9 (sterile alpha motif domain containing 9): MIRAGE syndrome (OMIM:617053)
- HMBS (hydroxymethylbilane synthase): Acute intermittent porphyria (ORPHA:79276, occasional)
- RRAGD (Ras related GTP binding D): hypomagnesemia 7, renal, with or without dilated cardiomyopathy (OMIM:620152, 4/9)
- TBX19 (T-box transcription factor 19): Congenital isolated ACTH deficiency (ORPHA:199296, very frequent)
- ALAD (aminolevulinate dehydratase): Porphyria due to ALA dehydratase deficiency (ORPHA:100924, occasional)
- BSND (barttin CLCNK type accessory subunit beta): Bartter syndrome type 4 (ORPHA:89938, frequent); Bartter disease type 4A (OMIM:602522)
- TBK1 (TANK binding kinase 1): Herpes simplex virus encephalitis (ORPHA:1930, frequent)
- IL36RN (interleukin 36 receptor antagonist): Generalized pustular psoriasis (ORPHA:247353, occasional)
- NNT (nicotinamide nucleotide transhydrogenase): Familial glucocorticoid deficiency (ORPHA:361, frequent)
- CYP11B2 (cytochrome P450 family 11 subfamily B member 2): corticosterone methyloxidase type 1 deficiency (OMIM:203400); corticosterone methyloxidase type 2 deficiency (OMIM:610600, 1/1); Early-onset familial hypoaldosteronism (ORPHA:556030, very frequent)
- PBX1 (PBX homeobox 1): Renal hypoplasia, bilateral (ORPHA:97362, occasional)
- CLCNKA (chloride voltage-gated channel Ka): Bartter syndrome type 4 (ORPHA:89938, frequent); Bartter disease type 4B (OMIM:613090)

Genes in whose patients this phenotype was looked for and not seen (2):
- NNT : glucocorticoid deficiency 4 (OMIM:614736, 0/15)
- SETD2 : autosomal dominant intellectual developmental disorder 70 (OMIM:620157, 0/3)
